Organism: Homo sapiens
Source: miEAA, NPInter mature

microRNAs (16):
- hsa-miR-106b-3p
- hsa-miR-146a-3p
- hsa-miR-146b-3p
- hsa-miR-183-3p
- hsa-miR-30c-2-3p
- hsa-miR-31-3p
- hsa-miR-31-5p
- hsa-miR-3128
- hsa-miR-3158-3p
- hsa-miR-3202
- hsa-miR-4299
- hsa-miR-4310
- hsa-miR-483-3p
- hsa-miR-526b-3p
- hsa-miR-615-3p
- hsa-miR-7153-5p

microRNA set: STK40
